PMC4028079-12864 2013 7037 MOESM8 ESM.xlsx-Final overlap-GWAS-GWL MASTL
Homo sapiens, Enrichr library Rummagene kinases

Study: PMC4028079
Set type: gene sets mined from supplementary tables of open-access papers
Resource: https://rummagene.com/

Genes (264):
ABCA1, ABL1, ABO, ACTL7B, ADAMTS2, ADGRL2, ADGRL4, ADRB2, AFF3, AK5, ALG6, AMBP, ANGPT2, ANKHD1, ANKHD1-EIF4EBP3, ANTXR1, APC, ARAP3, ARHGEF10, ASB2, ASTN2, ATOH8, ATOX1, ATP6V0E1, ATP6V1G1,
BBS5, BCL11B, BDKRB2, BEND5, BHLHE40, BLK, BMP8A, BMP8B, BRINP1, BSPRY, CAMK4, CCNG1, CD14, CD28, CDHR2, CDK5RAP2, CHSY3, CLMN, CNOT11, CPEB4, CPLX2, CPS1, CRB2, CREBRF, CSMD1,
CSNK1A1, CTBS, CTLA4, CTNNA2, CXCR4, CYLC2, CYP26B1, CYSTM1, DAB1, DDX18, DEFA5, DGUOK, DHCR24, DIAPH1, DLC1, DLK1, DLX2, DMXL1, DOCK2, DRD1, DYNC1H1, DYSF, EBF1, EDAR, EDN2,
EFNA5, EIF5B, EN1, ENG, ENTR1, EPB41L4B, ERBB4, ERI1, EVA1A, FBLN5, FBN2, FBXO38, FCHSD1, FGF18, FGF20, FGGY, FOXD2, FRZB, GABRB2, GCC2, GFI1B, GIPC2, GJB5, GLI2, GNPDA1,
GPR107, GRIA1, HBEGF, HMMR, HNMT, HOXD11, HPCAL4, HRH2, HSD17B4, HSP90AA1, HSP90AA4P, HSPA5, ICOS, IGFBP2, IL12RB2, IL1A, IL1B, IL38, IL9, INPP1, INPP4A, ITGA6, JAKMIP2, KCMF1, KCNIP1,
KCNN2, KCNQ4, KDM3A, KIF3A, KLF4, LECT2, LHX6, LMNB1, LMX1B, LNPK, LPAR1, LRP1B, MAN2A1, MAP4K4, MAT2A, MAT2B, MATN1, MCC, MCPH1, MGAT5, MICU3, MOAP1, MSRA, MSX2, MYCL,
MYCLP1, MYO1B, MYO3B, MYOM2, NAT1, NAT2, NCK2, NCKAP1, NFIA, NMUR2, NPAS2, NRG2, NUDT12, NXPH2, PALM2AKAP2, PAPPA, PARD3B, PAX8, PBX3, PCDH1, PDE11A, PECR, PFDN1, PIGK, PINX1,
PJA2, PLCL1, POU3F1, PPP1R3B, PPP2R5C, PRKAG3, PSD3, PTGES, PTPN18, PTPRU, PTTG1, PTTG2, PTTG3P, PURA, RABEPK, RAD23B, RALB, RAPGEF4, RCC1, REG3G, REV1, ROR1, RPS6KA5, RXRA, SATB2,
SCTR, SERBP1, SERPINA3, SERPINA5, SERPINA6, SFXN1, SGCD, SGCZ, SGO2, SLC27A6, SLC36A1, SLC36A2, SLC46A2, SLC6A9, SLIT3, SMAD5, SMC2, SOX30, SPAG16, SPARC, SPATA1, SPINK1, ST3GAL5, ST6GALNAC5, ST8SIA4,
STAT4, STC2, STK10, STRBP, SULT1C3, SULT1C4, TACR1, TAF7, TBC1D8, TCERG1, TDRP, TENM2, TFCP2L1, TGFBI, TNC, TNFAIP8, TNP1, TOR1B, TRAF3, TRAK2, TRIM36, TRIP11, TRIT1, TTLL7, TUSC3,
UBLCP1, UTP11, UXS1, VAMP5, VAMP8, WDR20, WDR33, WDR5, WIPF1, YIPF5, YTHDC2, ZC3H12A, ZDHHC2, ZNF608
